GO term: telomeric repeat DNA binding
Species: Aspergillus nidulans FGSC A4
Database: Gene Ontology annotations
Description: Any molecular function by which a gene product interacts selectively and non-covalently with a telomeric DNA repeat sequence.
Identifier: GO:0042162
Synonyms: telomeric repeat binding
Parent terms: is a sequence-specific DNA binding
Child terms with annotated genes: double-stranded telomeric DNA binding (4); single-stranded telomeric DNA binding (7)
Aspect: molecular function
Evidence codes: IBA biological aspect of ancestor; IEA electronic annotation

Genes annotated directly (5):
- ANIA_00153 (putative MYB DNA binding protein (Tbf1)): enables, IEA
- ANIA_00556 (MRX complex nuclease subunit): enables, IEA
- ANIA_03619 (MRX complex DNA-binding subunit): enables, IEA
- ku70: enables, IBA; IEA
- ku80: enables, IBA; IEA

Genes annotated directly: enables, IBA (4):
- ANIA_00582 (putative replication factor-a protein)
- ANIA_02417 (telomere length regulation TEL2 family protein)
- ANIA_06240 (OB-fold domain-containing protein)
- ANIA_07714 (uncharacterized protein)

Further genes annotated to more specific terms (6):
- ANIA_10771 (L-threonylcarbamoyladenylate synthase)
- ANIA_02847 (translin)
- ANIA_07423 (replication factor A subunit protein RFA1)
- ANIA_00647 (snoRNA-binding rRNA-processing protein IMP4)
- ANIA_04797 (telomere repeat binding factor family protein)
- ANIA_02141 (protein nimU)
